Compound: piroxicam
Species: Homo sapiens
Database: DSigDB
Evidence: ChEMBL activity

Targets (7):
- KDM4A (lysine demethylase 4A): Potency 35481.3 nM
- CYP3A4 (cytochrome P450 family 3 subfamily A member 4)
- BAZ2B (bromodomain adjacent to zinc finger domain 2B): Potency 50118.7 nM
- CYP2C19 (cytochrome P450 family 2 subfamily C member 19): AC50 6309.57 nM; Potency 6309.6 nM
- CYP1A2 (cytochrome P450 family 1 subfamily A member 2): AC50 19952.6 nM
- CYP2C9 (cytochrome P450 family 2 subfamily C member 9): AC50 3981.07 nM; Potency 3981.1 nM
- CYP2D6 (cytochrome P450 family 2 subfamily D member 6 (gene/pseudogene)): Potency 25118.9 nM; AC50 25118.9 nM
